Organism: Homo sapiens
Source: Harmonizome dataset HMDB Metabolites of Enzymes
Set type: metabolite
Association: protein-metabolite associations by manual literature curation
Measurement: association by literature curation

Genes (34):
- APOB (apolipoprotein B)
- PNLIPRP2 (pancreatic lipase related protein 2 (gene/pseudogene))
- APOC3 (apolipoprotein C3)
- LIPE (lipase E, hormone sensitive type)
- P4HB (prolyl 4-hydroxylase subunit beta)
- APOA5 (apolipoprotein A5)
- CPT1A (carnitine palmitoyltransferase 1A)
- APOE (apolipoprotein E)
- CETP (cholesteryl ester transfer protein)
- LIPG (lipase G, endothelial type)
- PNPLA3 (patatin like domain 3, 1-acylglycerol-3-phosphate O-acyltransferase)
- DGAT2 (diacylglycerol O-acyltransferase 2)
- PNLIP (pancreatic lipase)
- CPT2 (carnitine palmitoyltransferase 2)
- CEL (carboxyl ester lipase)
- APOA4 (apolipoprotein A4)
- LIPA (lipase A, lysosomal acid type)
- LIPF (lipase F, gastric type)
- APOA1 (apolipoprotein A1)
- MOGAT3 (monoacylglycerol O-acyltransferase 3)
- LPL (lipoprotein lipase)
- MGLL (monoglyceride lipase)
- PNLIPRP1 (pancreatic lipase related protein 1)
- DGAT1 (diacylglycerol O-acyltransferase 1)
- CD36 (CD36 molecule (CD36 blood group))
- LIPC (lipase C, hepatic type)
- PNPLA4 (patatin like domain 4, phospholipase and triacylglycerol lipase)
- PLB1 (phospholipase B1)
- MOGAT2 (monoacylglycerol O-acyltransferase 2)
- CPT1B (carnitine palmitoyltransferase 1B)
- SLC27A1 (solute carrier family 27 member 1)
- MTTP (microsomal triglyceride transfer protein)
- CES1 (carboxylesterase 1)
- MOGAT1 (monoacylglycerol O-acyltransferase 1)

Gene set: TG(20:3n6/24:0/18:3(9Z,12Z,15Z))
Link: http://www.hmdb.ca/metabolites/HMDB53730
